ZNF605 (zinc finger protein 605)
Homo sapiens, ChIP-Atlas target genes

Method: ChIP-seq peaks within 1 kb of the transcription start site, averaged over public experiments; at most 1,000 genes are listed

Genes ranked by mean peak score (1000):
NPAS4, XKR7, IQSEC3, INSM2, HTR5A, RAB37, RANBP3, H4C12, CPLX2, CHGB, CELSR3, SPOP, BARHL1, MTRNR2L2, GLRA1, LEMD3, KDM3A, L1CAM, GCFC2, MTRNR2L8, LHFPL5, FANCL, ANKRD36C, DTD2, HPCA,
HDAC2, HEMK2, CDIP1, EVI5, DDX18, SLC7A6OS, PRMT7, ZSCAN30, RBM28, WDR36, EXD1, CHP1, H4C11, UBE2Q1, CEP295, TIGD1, EIF4E2, KATNA1, ENOSF1, PCNA, MTF2, SCFD1, AATF, IKZF3, SLC39A3,
ABCC6, NOC3L, SLC25A21, DDX1, PEX3, ADAT2, NEURL2, CTSA, GDAP1L1, MED23, GTF3C3, RPL31, KANSL3, VTA1, NMBR, NME1-NME2, NME1, E2F6, EPHA10, HECTD1, LMCD1, ZFYVE27, ANKRD36, UTP11, EPM2A,
PTPRN, PMS2, AIMP2, RSPH3, USP14, MRPL44, CYB5R4, PIK3R3, USPL1, HMGB1, PGRMC2, METTL9, ZCCHC3, WDR35, PLEKHM3, VPS29, RAD9B, PRKDC, MCM4, IPO4, DNAJC6, USP37, RWDD1, CNOT9, SNAP25,
PTP4A2, CKLF-CMTM1, CKLF, CASC3, SNRPB2, SAYSD1, CRLS1, CENPA, NBPF1, HEATR5A, MOB4, AGPS, VGF, DYNLT2, RBM18, MRRF, ERMARD, IRF9, TMA16, PMVK, WTAP, SOD2, RNF130, TMX3, SLC25A36,
CCDC102B, MRPL3, MARCHF4, STK4, TINF2, STX16, FOXN2, CERS6, TMEM181, POLR3E, MTIF2, TPH2, PTPRS, UNC80, ABCA3, RPS7, CCDC88A, RFC1, NUF2, G2E3, SVOP, RMDN2, FAM227B, DTWD1, TPRKB,
RBM12, CPNE1, ESYT3, MFF, GINS1, C10orf88, ODC1, SRP19, RMND5A, HES3, MARCHF7, SNRPB, NUBP1, AARS2, TMEM186, PMM2, NDUFAF5, ESF1, INTS12, GSTCD, CDCA7, DHDDS, BRMS1L, PHOSPHO2, CFAP210,
RAD50, VRK2, MAPK8IP2, HBQ1, ACAD9, TCAIM, CMTR2, MRPL45, IFT56, PPP1R3C, NOL11, ATR, TEX10, MSL2, ZKSCAN8, MFAP3, FAM114A2, ZCCHC7, POLR2J3, HSPE1-MOB4, HSPE1, HSPD1, ZC3H6, MCM3, RPL37A,
TOMM34, ZNRF2, STT3B, NRL, GTF2H2C_2, GTF2H2C, FAN1, SCAF11, POLE4, BCL7B, TM9SF1, PTPN4, DCP1A, CTDSPL, LTV1, DHRS4L2, ZNF292, RABGGTA, ABCF1, GRM1, FBXL17, TAF1B, CCDC92B, ACTL6B, NME6,
AIP, RIOK2, PSMD3, SCGN, PIGF, CRIPT, TBC1D15, SLBP, H4C3, LCLAT1, CPPED1, SLC12A5, H4C15, H4C14, SLC44A1, NPPB, C14orf119, ACIN1, ATG16L1, KDM1A, PNPT1, STAT3, ZC3H15, NUS1, ZSCAN12,
RPL27, GPN1, CCDC121, ATIC, SGO2, ITPRID2, SLC35A3, SNRPD1, RBM45, TRMT6, MCM8, TMEM230, DCAF11, SPAG16, SCAND1, SF3B6, PPM1D, FAM228B, TUBGCP3, ASPH, ARL6IP1, PSMF1, TEX14, RAD51C, GEMIN2,
USP40, UFL1, OGDHL, MIA2, KAT5, HDAC4, WDR89, USP42, ACTR3, SGF29, AKAP11, CNTRL, C5, STMN3, STAT1, TTI1, RPRD1B, COPS8, CRNKL1, CFAP61, SF3A2, PLEKHJ1, COMMD1, CCT4, TANK,
RNASEH1, ANK1, SRSF7, RIOK1, CAGE1, TMEM106B, CWC25, COMMD2, ASNSD1, ASDURF, G6PC3, RPS15A, HAAO, TIMM21, PRMT5, LUC7L, FBXO15, UBFD1, NADK2, EARS2, CDC16, ATP5MC3, OLA1, LOC112694756, HBS1L,
ZCCHC4, EBAG9, ABT1, SLC25A10, NOL7, DPY19L4, SMIM26, SGTA, WASHC2C, TMEM242, GOPC, ALG1, CISD1, UBAP2L, LTAP1, DHX40, RNF43, TRIM44, CCNL1, PSMA6, DBI, C2orf76, SRSF1, PMS1, ORMDL1,
GSPT1, UBE2D3, CISD2, ITGB3BP, GTF2H2, EFCAB7, MTHFD2L, ZNF451, NANP, KIAA1586, OSBPL8, CYP20A1, CCNC, ATP5F1E, VWC2L, SRP54, RPIA, AP3S2, POLR1H, NOB1, LSM2, TRA2B, MXD1, CDK5RAP1, TDP2,
ACOT13, ARL14EP, SLC30A6, GDAP1, THADA, GOSR2, SDHAF3, ORC4, MBD5, OPA1, VPS16, TTPAL, TBC1D13, SEC23A, PCED1A, EEA1, LDAH, TSLIG3A, AKAP10, TENT4A, NUP62, IL4I1, ATP7B, ATF5, ALG11,
MRPL27, FMNL3, EME1, ANKRD36B, KRR1, SLC9B1, NCOA3, AP1G2, MRPS18C, HELQ, APPBP2, ZNF473, VRK3, STAM2, NUP153, ZCWPW2, PGBD5, AZI2, PDE4C, ZNF337, MED31, C17orf100, THUMPD3, THOC3, RRN3,
NPRL2, CYB561D2, SCAPER, RMND1, MAPK6, DCPH1, TRMT61B, PIKFYVE, STEAP2, OXA1L, EIF2D, CDC5L, C6orf89, TOX4, SF3A3, RAB2B, CNPY3, KIF16B, PSMD7, LATS1, LAPTM4A, CSTF1, AURKA, PTDSS1, MTERF3,
TNFRSF21, SRSF6, STX18, MTERF1, ZNG1A, PDCD6IP, ZNF219, UTS2R, CPQ, MMADHC, BIRC6, TXNIP, LRP2BP, ANKRD37, PAQR4, THUMPD2, TBC1D32, RBL1, CTNNB1, SLC25A13, NEU4, CHRM4, YARS1, S100PBP, RBBP9,
MTX2, ALG10B, TRMO, ZSCAN9, CFL2, TCFL5, RAMAC, PHF1, NHLRC1, TRAPPC6B, OXSM, NGLY1, MBIP, SSBP1, NOLC1, DR1, TMEM14B, REXO5, HLTF, ERI2, RETSAT, FBXO33, NTSR2, DNAJC10, PPP4R3B,
NAGK, EFCAB13, NOL10, FRA10AC1, UGGT1, MEMO1, LRRD1, CRB1, ANKAR, TMEM14A, SST, SDR39U1, PBLD, MAPK8, HNRNPH3, EIF2B3, TOMM5, SEZ6, CBFA2T2, AAR2, TRIP4, PSMD9, PCSK1, NET1, HPD,
CDC50A, GOLIM4, SNX5, PAXBP1, MGME1, ERLEC1, ASB3, TRIM37, NGDN, FRG1, CIMIP6, RPSA, MRPL38, TATDN3, NSL1, GMCL1, CDC73, ERI1, TIMELESS, PRKRA, PJVK, DYNLRB2, GFOD2, ZFPM1, NSUN5,
EAPP, CRBN, DNAJC24, DCDC1, CBX1, ANKEF1, YAE1, UBR2, TOP1, DNAJC19, GORASP2, EFTUD2, CCDC83, CCDC50, DNAAF19, TTC32, SPAG4, FGFBP3, DRG2, GLS2, HINT3, CLTC, RIMOC1, ZNF425, ZNF398,
PET117, MSH5, KAT14, FAM133B, RPS3A, PRKN, PLS1, PACRG, NHEJ1, GINS3, CCT8, ALCAM, PPP1R11, MTRF1L, THAP5, TACO1, MRPL19, H1-2, DNAJB9, TASOR, STK25, SLC33A1, RANBP2, MMAA, IQCB1,
EAF2, ZSCAN26, TBC1D19, E2F3, DARS1, CEBPZ, ZSWIM7, TTC19, TMEM263, HPS5, GTF2H1, DNAJC11, PPIH, MITD1, PHF3, MTMR2, IST1, THNSL1, NBN, ZBTB9, VCPKMT, SLC35B3, DCAF10, APMAP, CHRNB2,
SULT1A4, SULT1A3, ESCO1, CCDC59, ZNG1E, ZNF286A, SRSF2, MFSD11, API5, ZNF397, SEC23B, ARLN, FAABTP, TFAM, SMC3, HS3ST2, CHGA, TTC23L, TRMT11, MYH7B, GSS, EIF3B, CLN5, SCAMP5, PUM2,
SEC24A, RNF149, NFATC3, MZT1, MMP24, DHRS4, COPS7B, CCDC107, ZNG1B, BORA, PTGES3, TRPC4AP, LRP6, COMMD8, LDHA, IDH3B, ETAA1, EIF2S2, CHEK1, AQR, ZNF843, GNPDA2, CITED2, PRORP, PPP2R3C,
CHD8, HEBP2, SEC31A, MCM6, XRCC5, SNX17, PICALM, EIF2B4, CCNI, SEC62, RPL37, P4HA1, AHI1, TTC28, MSH2, BAIAP2, NRSN1, PALB2, DDX5, DCTN5, ZNF84, ASAH2B, POLR1B, NXF1, XYLB,
HIBCH, ADAM17, ZFP1, NCAPG, EIF3E, AK2, MORN2, FAM177A1, DHX57, ASCC3, ACYP2, UQCC2, SACM1L, WDR11, TRAF6, TMEM18, RIF1, RAG1, PYURF, PIGY, NDUFS7, HERC3, MTHFD2, RPL5, WNK1,
GOLT1A, XKR9, NDUFS3, NDUFA12, LACTB2, KBTBD4, HNF4G, DCLRE1C, UBXN4, PEDS1-UBE2V1, PEDS1, NOP14, GRK4, FAM117B, ANO10, ABHD5, NPDC1, FANCA, EPB41L5, SECISBP2L, MRPS33, MRPS23, POLR3B, CTR9, SRSF3,
MIPOL1, ACSL3, EIF3CL, EIF3C, HMGN3, POLG, LRIF1, TRDMT1, PHF20, METTL8, DCAF17, CUL5, NUP54, MLH3, LAMP1, CHORDC1, ATAD2B, TTC21B, SMIM14, SAXO1, RRAGA, RPGRIP1L, RAD9A, PIP4P1, GTF3C6,
FTO, EDEM2, ZNF391, YTHDC1, SIRT1, RPS6, RAB3GAP2, IFT38, MIS18BP1, SF3B1, NR1D1, TRIM27, NFU1, GFM1, PRR3, PPM1G, GNL1, TBCB, RAB18, POLR2I, COX18, TFRC, SMARCAL1, RNF146, NUCLEOLIN,
MRPL53, SPOPL, SLC45A4, MTHFD1, MAPK14, FITM2, PARK7, OSGEP, IPMK, APEX1, ZNF23, WDR33, SLC35F5, PSMD14, NDUFAF4, MRPL17, KLHL32, DHRS4L1, DCPS, C7orf25, SERINC3, KCTD13, FASTKD1, PSMD6, MNAT1,
AGGF1, TMEM216, RAB5IF, NFKBIA, ICE2, GRIA2, GPR158, FTCDNL1, EPB41L4B, CENPC, ASCC1, ANAPC16, HAUS4, RBM7, PPIL1, MRPL58, C6orf136, C11orf71, DSN1, CPNE4, ZNF300, IARS1, GALK2, FAM53C, CDC25C,
ATP5MC2, TSGA10, TSEN54, PSME3, NFE2L2, GSR, CASKIN2, C2orf15, TTLL4, FBXO5, CCDC138, WDR75, SOS1, RPS15, H4C4, CTNNBL1, ALKBH2, USP4, TERF1, PCK2, MPHOSPH10, MGST3, MCEE, LMAN1, KDSR,
GPR6, DHX8, RPS20, L3HYPDH, JKAMP, TTC7A, ROMO1, NFS1, MRPS31, MCFD2, CCDC150, EZH1, DPP8, CCDC66, ATG5, REL, PPIP5K2, ORC2, MKS1, MED13, LIMS1, GIN1, DPY30, SUPT7L, SLC4A1AP,
PKP4, EPRS1, CRADD, CCDC148, SUPT3H, PIGO, NEIL3, MET, UCHL5, SLCO4C1, RO60, RBKS, HNRNPD, CRH, CCL20, BABAM2, TMEM169, SNF8, SF3B5, PECR, NID1, NDUFC2-KCTD14, NDUFC2, NABP1, CCDC28A,
POLR3G, MBLAC2, LIN54, DDX19B, CACYBP, ASF1A, AFTPH, XRN2, TRAK2, STRADB, RTTN, RBM34, MANBAL, ZNF184, WFDC3, SUMO1, SECISBP2, HEATR5B, H4C8, GPATCH11, DNTTIP1, ASXL1, RBSN, KDM8, CYCS,
CROT, ARHGAP5, ZNF76, TMEM101, SMPD3, OSGEPL1, SRSF10, FANCC, CETN3, ADK, UNC50, U2SURP, TAF3, SRFBP1, SLC35A1, NUDCD1, METTL1, EMC2, EEF1AKMT3, COA5, POLG2, DUS2, DDX28, C16orf46, BTG1,
TTC17, PDE1C, NDUFS1, EEF1B2, DNAJC27, TAOK2, SNRPG, MRPL40, METTL2A, HIRA, DYM, DLD, CFAP20, TOB2, TMEM182, RSL1D1, RMP64, NAT10, SLC67A2, CCDC43, ATRN, RGPD8, RGPD6, RGPD5, CLK1
